Gene set: Congenital Central Hypothyroidism
Species: Homo sapiens
Database: Harmonizome dataset DisGeNET Gene-Disease Associations
Link: https://www.disgenet.org/browser/0/1/0/C4302200
Set type: disease
Association: gene-disease associations curated from genetic association studies
Measurement: genetic association by data aggregation from genome-wide association and other genetic association studies

Genes (8):
BRD2, IGSF1, IRS4, PRL, SERPINA7, TRH, TRHR, TSHB
